GRIP2 (Homo sapiens): relations recorded in curated interaction databases

GRIP2 interacts with ABL1 (IntAct) [PMID 17474147]; CRK (IntAct) [PMID 17474147]; CSPG4 (BioGRID/HPRD) [PMID 12458226]; ERC2 (BioGRID) [PMID 12923177]; FMR1 (IntAct/BioGRID) [PMID 21653829]; FXR1 (IntAct/BioGRID) [PMID 21653829]; GFI1B (IntAct/BioGRID) [PMID 16713569]; GIT1 (BioGRID/HPRD) [PMID 12629171, 12923177]; GRB2 (IntAct) [PMID 17474147]; GRIA2 (HPRD) [PMID 9768844]; GRIA3 (HPRD) [PMID 9768844]; NECTIN1 (IntAct) [PMID 26787460]; PPFIA1 (BioGRID/HPRD) [PMID 12629171, 12923177]; PRLHR (IntAct) [PMID 11641419]; WASF3 (HPRD) [PMID 12923177].